Organism: Bos taurus
Source: Gene Ontology annotations
Aspect: biological process
Evidence codes: IBA biological aspect of ancestor; IDA direct assay; IEA electronic annotation

Genes annotated directly (1):
- LPL (lipoprotein lipase): involved in, IDA (part of positive regulation of lipid transport) PMID:18635818; IBA

Genes annotated directly: involved in, IEA (4):
- APOA4 (apolipoprotein A4)
- APOE (apolipoprotein E)
- APOH (apolipoprotein H)
- LIPC (lipase C, hepatic type)

GO term: very-low-density lipoprotein particle remodeling
The acquisition, loss or modification of a protein or lipid within a very-low-density lipoprotein particle, including the hydrolysis of triglyceride by hepatic lipase or lipoprotein lipase and the subsequent loss of free fatty acid.
Identifier: GO:0034372
Synonyms: VDL remodeling; VDL remodelling; very-low-density lipoprotein particle remodelling
Parent terms: is a triglyceride-rich lipoprotein particle remodeling
